GO term: peptidyltransferase activity
Species: Rattus norvegicus
Database: Gene Ontology annotations
Description: Catalysis of the reaction: peptidyl-tRNA(1) + aminoacyl-tRNA(2) = tRNA(1) + peptidylaminoacyl-tRNA(2). This reaction is catalyzed by a ribozyme.
Identifier: GO:0000048
Parent terms: is a aminoacyltransferase activity; is a catalytic activity, acting on a protein; is a catalytic activity, acting on a tRNA
Aspect: molecular function
Evidence codes: ISO sequence orthology; ISS sequence or structural similarity

Genes annotated directly (2):
- Ggt1 (gamma-glutamyltransferase 1): enables, ISO
- Ggt5 (gamma-glutamyltransferase 5): enables, ISS; ISO
